Phenotype: Abnormal iris vasculature
Species: Homo sapiens
Database: Human Phenotype Ontology gene annotations
Identifier: HP:0007905
Synonyms: Abnormality of iris blood vessels
Parent terms: is a Abnormality iris morphology; is a Abnormality of the vasculature of the eye
Child terms with annotated genes: Iris hypoperfusion (1)

Genes with this phenotype in their diseases (2):
- FOXC1 (forkhead box C1): anterior segment dysgenesis 3 (OMIM:601631)
- MYOC (myocilin): glaucoma 1, open angle, A (OMIM:137750)

Further genes annotated to more specific terms (1):
LOXL1
